sulfur compound transmembrane transporter activity
Saccharomyces cerevisiae S288C, Gene Ontology annotations

Enables the transfer of a sulfur compound from one side of a membrane to the other.

Identifier: GO:1901682
Synonyms: sulfur molecular entity transmembrane transporter activity
Parent terms: is a transmembrane transporter activity
Child terms with annotated genes: S-adenosyl-L-methionine transmembrane transporter activity (2); sulfur amino acid transmembrane transporter activity (4); S-methylmethionine transmembrane transporter activity (1); sulfite transmembrane transporter activity (1); acetyl-CoA transmembrane transporter activity (2); sulfate transmembrane transporter activity (6); thiosulfate transmembrane transporter activity (1); biotin transmembrane transporter activity (1); coenzyme A transmembrane transporter activity (1); thiamine transmembrane transporter activity (2); ABC-type glutathione S-conjugate transporter activity (2); glutathione transmembrane transporter activity (1); 3'-phosphoadenosine 5'-phosphosulfate transmembrane transporter activity (1); 5'-adenylyl sulfate transmembrane transporter activity (1)
Aspect: molecular function
Evidence codes: IEA electronic annotation; IMP mutant phenotype

Genes annotated directly (3):
- MMP1 (S-methylmethionine permease MMP1): enables, IEA
- SAM3 (bifunctional polyamine/amino acid permease SAM3): enables, IEA
- SOA1 (Soa1p): enables, IMP PMID:28165463

Further genes annotated to more specific terms (21):
YCF1 MRX21 TPC1 MUP3 SUL2 SSU1 SUL1 VHT1 DIC1 YBR220C MUP1 ERS1 YOR1 GEX1 YBR219C THI7 PET8 LEU5 YPR003C YCT1 OAC1
